Gene set: hsa-miR-600
Species: Homo sapiens
Database: Harmonizome dataset TargetScan Predicted Nonconserved microRNA Targets
Description: microRNA 600. microRNAs (miRNAs) are short (20-24 nt) non-coding RNAs that are involved in post-transcriptional regulation of gene expression in multicellular organisms by affecting both the stability and translation of mRNAs. miRNAs are transcribed by RNA polymerase II as part of capped and polyadenylated primary transcripts (pri-miRNAs) that can be either protein-coding or non-coding. The primary transcript is cleaved by the Drosha ribonuclease III enzyme to produce an approximately 70-nt stem-loop precursor miRNA (pre-miRNA), which is further cleaved by the cytoplasmic Dicer ribonuclease to generate the mature miRNA and antisense miRNA star (miRNA*) products. The mature miRNA is incorporated into a RNA-induced silencing complex (RISC), which recognizes target mRNAs through imperfect base pairing with the miRNA and most commonly results in translational inhibition or destabilization of the target mRNA. The RefSeq represents the predicted microRNA stem-loop. [provided by RefSeq, Sep 2009] (NCBI Entrez Gene Database, 693185)
Link: http://www.targetscan.org/cgi-bin/targetscan/vert_70/targetscan.cgi?mirg=hsa-miR-600
Set type: microRNA
Association: target gene-microRNA associations predicted using nonconserved miRNA seed sequences
Measurement: association by computational motif search

Genes (365):
NF1, CFTR, SLC2A10, EPS15L1, CKS2, HPRT1, DZIP1L, IL15, OR12D3, HYKK, RPAP3, RICTOR, CCPG1, KMT2E, WFDC12, PARP15, C8orf34, TTC23, INSIG2, EZH2, ARGFX, SHPRH, MIA2, TRIM52, LRRIQ3,
PCF11, NEK4, C15orf61, PLAG1, SYAP1, WASHC3, MRNIP, CLLU1, RAD51B, IRAG2, SLC35E3, CNOT4, TRIM59, SKIC3, KIAA0930, TRPM7, DPH3, SLC6A6, FBXO17, ISOC1, TMEM17, NPY2R, TTC22, SLCO1A2, BEX1,
SUCLG2, TUBGCP5, CRIM1, ABCA10, POLQ, OPRM1, CIP2A, CCK, ZNF396, ARFIP1, ODF2, KCNE3, SRP19, ALS2, FERMT2, MDM4, SERINC5, ARL5B, EYA2, KLK6, NRG1, THAP5, SUZ12, STMN1, GNPTAB,
MYB, SPSB1, ANAPC13, MCC, SLC16A12, FAM89A, SELENOV, SGCZ, DTWD1, EPHX2, CDIN1, PRXL2B, ACKR3, TRIQK, PCMTD2, WT1, CNOT6L, RPS6KC1, ERV3-1, GAD1, THAP9, AGMAT, STPG4, RFPL3, CLASP2,
WRN, SLC6A2, RSPH10B2, RFPL1, CSNK1G3, MFSD12, PLAU, RSPH10B, RNF125, KLHDC8A, SCFD2, MAP6, ATAD3C, STIM2, MPV17L, TECPR2, KCTD3, GOSR2, MFSD8, EEF1A1, KLHL13, TLL1, ARIH2, DIPK2A, OSCAR,
TIMM8A, MPHOSPH8, ZNF627, CEP41, ABRAXAS2, LYPD6, DNAJB14, RGS1, RETREG1, IFT54, NSD2, DEMA1, UBE3A, CA1, DIS3, KMT5B, SLC25A21, ZNF860, ATP8B4, NGLY1, TMPRSS11D, FGR, DLGAP2, USP22, DDIT4L,
ZNF385B, VTCN1, IGFBP1, TAF9B, CXADR, STRIP2, WDR72, BOLL, AGAP1, ITGB7, NCMAP, DTNA, PXDNL, DCLRE1B, SHTN1, BLZF1, ITGA9, NUCLEOLIN, RBBP9, SIRPB2, DISC1, VWCE, CIAO1, NAA16, SLMAP,
RAB3GAP2, SHLD2, HSP90AA1, IPO8, DYDC2, ANKRD6, PKP2, TWSG1, POMP, REPIN1, ANAPC7, MKI67, PDE6H, MPEG1, HLCS, UQCC6, BBC3, ADAMTS15, CARINH, KLF6, SLC45A3, LNPEP, KLF9, AK2, CLCA2,
ZNF830, TSPAN2, TMX4, METTL8, TESK1, UCHL1, KCTD9, ISX, GRAMD2B, RAX2, STAM, ABCA5, CLIP4, CD47, ZNF804A, CYP4F3, BEND6, PON3, NETO1, PRICKLE1, MYEF2, PTBP3, UQCRH, UQCRHL, PDCD2,
ORAI3, VCF1, PCDHB9, FAM120A, PMP2, GCNT1, HS3ST1, VSTM4, OTOGL, PCSK1, TCF4, KCTD21, SLAMF8, TMED2, ZBTB24, CFAP91, FLOT1, FRY, RHPN2, GJB7, BEX5, BEX4, GRSF1, NYAP2, RCOR3,
HOXA10, IRF9, ABITRAM, MBD1, TOMM34, FAR1, SLC4A10, HOXA9, SCCPDH, MAGI1, ATP11C, ZNF207, CDK2AP1, CFAP300, ZNF776, CACNB2, CRH, CDO1, RHEB, PLS1, ZNF792, UBR3, BAG4, CPSF6, SEC61B,
GRWD1, MAP7D2, AFG2B, DUSP14, PAFAH1B1, NEUROD4, SHOC2, PHLDB1, MPL, PRDM2, ZNF268, AIPL1, MAP4K3, ERICH5, ZMPSTE24, G3BP1, PCDH11Y, FRMD1, MTMR6, DIAPH2, LHFPL2, WDR48, MMP21, CDKN1B, CSN1S1,
FOXN4, ANGEL2, CHRNA4, CAV3, PRR34, ZNF133, NIBAN1, ANKLE1, ASPA, ANO2, ZNF441, STOX2, HNRNPC, ZCCHC10, PIGV, FTSJ1, ZNF136, CGGBP1, GLRX5, TOX3, TRAPPC10, GTF2A2, EREG, MYOCD, ABCA8,
UBE2V1, PEDS1-UBE2V1, MYO1D, PIGN, ASCC3, NR3C1, KDELR2, PTDSS1, EP300, NKIRAS2, ABI1, PPIL4, F2RL2, SETDB2, DCTPP1, SGCB, C1orf52, ST8SIA2, ZNF197, KCNQ5, PEA15, MAGT1, SLC26A7, LYN, GPR137B,
HSPA1B, TBL1XR1, TCF12, ICE2, HACD4, ADSS2, HIF3A, METTL6, ATG4C, EMCN, C12orf76, CTC1, ZSCAN31, ZMYM1, MMP12
